Organism: Mus musculus
Source: miEAA, miRPathDB GO Biological process mature

microRNAs (2):
- mmu-miR-2861
- mmu-miR-142a-5p

microRNA set: heart contraction
